BAS03450373
Homo sapiens, DGIdb

Targets (11):
- EHMT2 (euchromatic histone lysine methyltransferase 2): DTC
- ATXN2 (ataxin 2): DTC
- PTK2B (protein tyrosine kinase 2 beta): DTC
- WRN (WRN RecQ like helicase): DTC
- RAPGEF3 (Rap guanine nucleotide exchange factor 3): DTC
- PSMD14 (proteasome 26S subunit, non-ATPase 14): DTC
- APAF1 (apoptotic peptidase activating factor 1): DTC
- RAPGEF4 (Rap guanine nucleotide exchange factor 4): DTC
- MITF (melanocyte inducing transcription factor): DTC
- FEN1 (flap structure-specific endonuclease 1): DTC
- KDM4A (lysine demethylase 4A): DTC
